Organism: Saccharomyces cerevisiae S288C
Source: Gene Ontology annotations
Aspect: cellular component
Evidence codes: IBA biological aspect of ancestor; IDA direct assay; IEA electronic annotation; NAS non-traceable author statement

Genes annotated directly (2):
- MET5: part of, IDA PMID:6751400; NAS PMID:6751400; IDA PMID:9003798; IBA; 1 more
- MET10: part of, IDA PMID:6751400; NAS PMID:6751400

GO term: sulfite reductase complex (NADPH)
A multisubunit iron flavoprotein, which in yeast is composed of 2 alpha and 2 beta subunits. Catalyzes the reduction of sulfite to sulfide.
Identifier: GO:0009337
Synonyms: sulphite reductase complex (NADPH)
Parent terms: is a intracellular protein-containing complex; is a catalytic complex
